# tRNA methyltransferase complex

Organism: Gallus gallus
Source: Gene Ontology annotations
Aspect: cellular component
Evidence codes: IBA biological aspect of ancestor; IEA electronic annotation

A multimeric protein complex involved in the methylation of specific nucleotides in tRNA.

Genes annotated directly (1):
- WDR4 (WD repeat domain 4): part of, IBA; IEA

Genes annotated directly: part of, IEA (8):
ALKBH8, METTL6, SARS1, THUMPD2, THUMPD3, TRMT10C, TRMT11, WBSCR22

Further genes annotated to more specific terms (3):
TRMT6, TRMT61A, TRMT61B

Identifier: GO:0043527
Parent terms: is a methyltransferase complex
Child terms with annotated genes: tRNA (m1A) methyltransferase complex (3); tRNA (m2G10) methyltransferase complex (1); tRNA (m7G46) methyltransferase complex (1)
